Organism: Homo sapiens
Source: Harmonizome dataset DisGeNET Gene-Phenotype Associations
Set type: phenotype
Association: gene-phenotype associations curated from genetic association studies
Measurement: genetic association by data aggregation from genome-wide association and other genetic association studies

Genes (23):
- TRPV1 (transient receptor potential cation channel subfamily V member 1)
- BDNF (brain derived neurotrophic factor)
- PGF (placental growth factor)
- CASP3 (caspase 3)
- FAAH (fatty acid amide hydrolase)
- CHRM2 (cholinergic receptor muscarinic 2)
- DRD3 (dopamine receptor D3)
- TNF (tumor necrosis factor)
- NPY (neuropeptide Y)
- SLC6A4 (solute carrier family 6 member 4)
- OPRM1 (opioid receptor mu 1)
- CALCA (calcitonin related polypeptide alpha)
- CYP2D6 (cytochrome P450 family 2 subfamily D member 6 (gene/pseudogene))
- ANK1 (ankyrin 1)
- TRPM8 (transient receptor potential cation channel subfamily M member 8)
- TRPA1 (transient receptor potential cation channel subfamily A member 1)
- COMT (catechol-O-methyltransferase)
- IGF1 (insulin like growth factor 1)
- NGF (nerve growth factor)
- NRP1 (neuropilin 1)
- MBP (myelin basic protein)
- NR3C1 (nuclear receptor subfamily 3 group C member 1)
- GRIN2B (glutamate ionotropic receptor NMDA type subunit 2B)

Gene set: Hypoalgesia
decreased sensitivity to painful stimuli; can be due to chemical intervention, neuropathies or due to damage to soft tissue containing nociceptors or injury to a peripheral nerve; it can be primary (at the site of the injury) or secondary (in the surrounding undamaged area) (Mammalian Phenotype Ontology, MP_0003043)
Link: https://www.disgenet.org/browser/0/1/0/C0085625
